Organism: Homo sapiens
Source: Alliance of Genome Resources disease annotations
Evidence codes: IAGP association of genotype and phenotype

Associated genes (1):
- PPP2R2B (protein phosphatase 2 regulatory subunit Bbeta): implicated, IAGP

Disease: spinocerebellar ataxia 12
An autosomal dominant cerebellar ataxia that is characterized by minor ataxia and intention tremor, has material basis in CAG expansion of the PPP2R2B gene.
Identifier: DOID:0050962
Synonyms: PPP2R2B-related condition; PPP2R2B-related disorder; SCA12; spinocerebellar ataxia type 12
Parent terms: is a autosomal dominant cerebellar ataxia
